Disease: Adult only
Species: Homo sapiens
Database: DisGeNET, curated associations
UMLS: C3842001
Class: Finding

Associated genes (6):
- BRCA1 (BRCA1 DNA repair associated): score 0.30; GENOMICS_ENGLAND; 0 papers
- BRCA2 (BRCA2 DNA repair associated): score 0.30; GENOMICS_ENGLAND; 0 papers
- MSH6 (mutS homolog 6): score 0.30; GENOMICS_ENGLAND; 0 papers
- MLH1 (mutL homolog 1): score 0.30; GENOMICS_ENGLAND; 0 papers
- MSH2 (mutS homolog 2): score 0.30; GENOMICS_ENGLAND; 0 papers
- MUTYH (mutY DNA glycosylase): score 0.30; GENOMICS_ENGLAND; 0 papers
